Organism: Homo sapiens
Source: DisGeNET, all sources
Class: Neoplastic Process

Score below 0.1, mostly text-mined (7):
- DCX (doublecortin)
- HIF1A (hypoxia inducible factor 1 subunit alpha)
- NEFL (neurofilament light chain)
- NHS (NHS actin remodeling regulator)
- PAX6 (paired box 6)
- PDGFRA (platelet derived growth factor receptor alpha)
- TRPS1 (transcriptional repressor GATA binding 1)

Disease: Adult Subependymoma
UMLS: C0281328
